Organism: Macaca mulatta
Source: Gene Ontology annotations
Aspect: biological process
Evidence codes: IBA biological aspect of ancestor; IEA electronic annotation; ISS sequence or structural similarity

Genes annotated directly (4):
- A0A1I7Q488: involved in, IBA; IEA
- ADIPOQ (adiponectin, C1Q and collagen domain containing): involved in, IEA; ISS
- NPSR1 (neuropeptide S receptor 1): involved in, IEA; ISS
- PJA2 (praja ring finger ubiquitin ligase 2): involved in, IBA; IEA

Genes annotated directly: involved in, IBA (5):
- A0A5F7ZV16
- GHRH (growth hormone releasing hormone)
- MC1R (melanocortin 1 receptor)
- PJA1 (praja ring finger ubiquitin ligase 1)
- VIP (vasoactive intestinal peptide)

Genes annotated directly: involved in, IEA (6):
TTN, MYOM1, CALCR, IAPP, RAMP3, NPS

GO term: positive regulation of cAMP/PKA signal transduction
Any process that activates or increases the frequency, rate or extent of cAMP/PKA signal transduction.
Identifier: GO:0141163
Synonyms: positive regulation of cAMP/PKA signaling
Parent terms: is a regulation of cAMP/PKA signal transduction; is a positive regulation of intracellular signal transduction
Regulates: positively regulates cAMP/PKA signal transduction
